# PMC3712200-584604.f1.pdf-28-GRHL1 GRHL1

Organism: Homo sapiens
Source: Enrichr library Rummagene transcription factors
Set type: gene sets mined from supplementary tables of open-access papers
Resource: https://rummagene.com/

Genes (88):
- H4C2 (H4 clustered histone 2)
- PRH2 (proline rich protein HaeIII subfamily 2)
- FLCN (folliculin)
- ZKSCAN5 (zinc finger with KRAB and SCAN domains 5)
- LAG3 (lymphocyte activating 3)
- H4C16 (H4 histone 16)
- H4C12 (H4 clustered histone 12)
- HUS1 (HUS1 checkpoint clamp component)
- H4C15 (H4 clustered histone 15)
- NUFIP1 (nuclear FMR1 interacting protein 1)
- ATP6V1D (ATPase H+ transporting V1 subunit D)
- ZNF317 (zinc finger protein 317)
- KRT27 (keratin 27)
- GUCY2D (guanylate cyclase 2D, retinal)
- TOR1AIP2 (torsin 1A interacting protein 2)
- H4C4 (H4 clustered histone 4)
- PLCB4 (phospholipase C beta 4)
- BMP2K (BMP2 inducible kinase)
- NOCT (nocturnin)
- KLHL36 (kelch like family member 36)
- FOSL2 (FOS like 2, AP-1 transcription factor subunit)
- SOCS1 (suppressor of cytokine signaling 1)
- WDR97 (WD repeat domain 97)
- WAPL (WAPL cohesin release factor)
- SF3B4 (splicing factor 3b subunit 4)
- EIF1AD (eukaryotic translation initiation factor 1A domain containing)
- KMT2E (lysine methyltransferase 2E (inactive))
- KCNJ9 (potassium inwardly rectifying channel subfamily J member 9)
- FOXR1 (forkhead box R1)
- ALS2 (alsin Rho guanine nucleotide exchange factor ALS2)
- NUP153 (nucleoporin 153)
- ZC2HC1B (zinc finger C2HC-type containing 1B)
- DCTN5 (dynactin subunit 5)
- CLEC4A (C-type lectin domain family 4 member A)
- FUBP1 (far upstream element binding protein 1)
- RRN3 (RNA polymerase I transcription factor RRN3)
- TRAPPC14 (trafficking protein particle complex subunit 14)
- H4C3 (H4 clustered histone 3)
- PASD1 (PAS domain containing repressor 1)
- H4C8 (H4 clustered histone 8)
- H2BC26 (H2B clustered histone 26)
- NWD1 (NACHT and WD repeat domain containing 1)
- RRN3P2 (RRN3 pseudogene 2)
- H4C13 (H4 clustered histone 13)
- CDC25A (cell division cycle 25A)
- ZFP36 (ZFP36 zinc finger CCCH-type)
- TAS2R10 (taste 2 receptor member 10)
- NMT2 (N-myristoyltransferase 2)
- F3 (coagulation factor III, tissue factor)
- PLCL2 (phospholipase C like 2)
- KLHDC10 (kelch domain containing 10)
- NPAT (nuclear protein, coactivator of histone transcription)
- INO80 (INO80 complex ATPase subunit)
- EGR4 (early growth response 4)
- ZFYVE1 (zinc finger FYVE-type containing 1)
- DIDO1 (death inducer-obliterator 1)
- IRF1 (interferon regulatory factor 1)
- ARIH1 (ariadne RBR E3 ubiquitin protein ligase 1)
- PNN (pinin, desmosome associated protein)
- IL6 (interleukin 6)
- CNKSR1 (connector enhancer of kinase suppressor of Ras 1)
- H4C14 (H4 clustered histone 14)
- YY1AP1 (YY1 associated protein 1)
- H4C1 (H4 clustered histone 1)
- IPMK (inositol polyphosphate multikinase)
- USP43 (ubiquitin specific peptidase 43)
- ARAP2 (ArfGAP with RhoGAP domain, ankyrin repeat and PH domain 2)
- ZNF8 (zinc finger protein 8)
- STXBP6 (syntaxin binding protein 6)
- PRB2 (proline rich protein BstNI subfamily 2)
- H4C9 (H4 clustered histone 9)
- TNF (tumor necrosis factor)
- PRB1 (proline rich protein BstNI subfamily 1)
- GON4L (gon-4 like)
- PRB3 (proline rich protein BstNI subfamily 3)
- H4C5 (H4 clustered histone 5)
- H4C6 (H4 clustered histone 6)
- PPRC1 (PPARG related coactivator 1)
- PRH1 (proline rich protein HaeIII subfamily 1)
- ZNF764 (zinc finger protein 764)
- PRB4 (proline rich protein BstNI subfamily 4)
- XAB2 (XPA binding protein 2)
- RBM48 (RNA binding motif protein 48)
- RRAGC (Ras related GTP binding C)
- CCKBR (cholecystokinin B receptor)
- H4C11 (H4 clustered histone 11)
- UBXN7 (UBX domain protein 7)
- CWC25 (CWC25 spliceosome associated protein)

Study: PMC3712200
